hyperhomocysteinemia
Homo sapiens, Harmonizome dataset GeneRIF Biological Term Annotations

An amino acid metabolic disorder that involves an abnormally large level of homocysteine in the blood. (Human Disease Ontology, DOID_9279)

Set type: biological term
Association: gene-biological term associations from literature-supported statements describing functions of genes
Measurement: association by literature curation

Genes (28):
- XBP1 (X-box binding protein 1)
- CXCR6 (C-X-C motif chemokine receptor 6)
- CTH (cystathionine gamma-lyase)
- MTR (5-methyltetrahydrofolate-homocysteine methyltransferase)
- F2 (coagulation factor II, thrombin)
- MTHFR (methylenetetrahydrofolate reductase)
- PROC (protein C, inactivator of coagulation factors Va and VIIIa)
- MTRR (5-methyltetrahydrofolate-homocysteine methyltransferase reductase)
- CBS (cystathionine beta-synthase)
- VEGFA (vascular endothelial growth factor A)
- BHMT (betaine--homocysteine S-methyltransferase)
- F5 (coagulation factor V)
- CCL2 (C-C motif chemokine ligand 2)
- ADRA2C (adrenoceptor alpha 2C)
- CXCL16 (C-X-C motif chemokine ligand 16)
- NOS3 (nitric oxide synthase 3)
- DDAH1 (dimethylarginine dimethylaminohydrolase 1)
- ATF3 (activating transcription factor 3)
- PON1 (paraoxonase 1)
- FOLR1 (folate receptor alpha)
- RFC1 (replication factor C subunit 1)
- TCN1 (transcobalamin 1)
- APOE (apolipoprotein E)
- BHMT2 (betaine--homocysteine S-methyltransferase 2)
- TCN2 (transcobalamin 2)
- HCFC1 (host cell factor C1)
- TPMT (thiopurine S-methyltransferase)
- ACE (angiotensin I converting enzyme)
